# Schuurs-Hoeijmakers syndrome

Organism: Rattus norvegicus
Source: Rat Genome Database disease ontology annotations
Evidence codes: ISO sequence orthology

An autosomal dominant intellectual developmental disorder that has material basis in an autosomal dominant mutation of the PACS1 gene on chromosome 11q13.1-q13.2.

Genes annotated directly (1):
- Pacs1 (phosphofurin acidic cluster sorting protein 1): ISO from OMIM; ISO from ClinVar PMID:16199547

Identifier: DOID:0070047
Synonyms: autosomal dominant intellectual developmental disorder 17; autosomal dominant mental retardation 17; MRD17; PACS1-RELATED CONDITION; SHMS
Parent terms: is a autosomal dominant intellectual developmental disorder; is a syndrome
